Gene list: procorpus(WBbt:0003713)
Species: Caenorhabditis elegans
Database: WormEnrichr library Anatomic Associations WormBase 2018
Set type: genes associated with an anatomical structure

Genes (12):
- chs-2 (Chitin synthase chs-2;chitin synthase)
- cyp-33E2 (CYtochrome P450 family)
- ent-1 (Equilibrative nucleoside transporter 3)
- ent-2 (Equilibrative nucleoside transporter 3)
- F44A2.5 (MIF4G domain-containing protein)
- gon-14 (HAT C-terminal dimerization domain-containing protein)
- grd-13 (GRounDhog (hedgehog-like family))
- ncx-2 (Calx-beta domain-containing protein;Sodium/calcium exchanger membrane region domain-containing protein)
- ncx-8 (Sodium/calcium exchanger membrane region domain-containing protein)
- nhr-63 (Nuclear Hormone Receptor family)
- sox-2 (HMG box domain-containing protein;Transcription factor sox-2)
- tat-2 (Phospholipid-transporting ATPase)
